regulation of Golgi organization
Caenorhabditis elegans, Gene Ontology annotations

Any process that modulates the frequency, rate or extent of Golgi organization.

Identifier: GO:1903358
Synonyms: regulation of Golgi organisation
Parent terms: is a regulation of organelle organization
Regulates: regulates Golgi organization
Aspect: biological process
Evidence codes: IMP mutant phenotype

Genes annotated directly (4):
- gck-1 (Germinal center kinase 1;non-specific serine/threonine protein kinase): involved in, IMP (occurs in excretory canal; has input cdc-42) PMID:25743393
- cdc-42 (Cell division control protein 42 homolog): involved in, IMP (occurs in excretory canal) PMID:25743393
- ccm-3 (Programmed cell death protein 10 homolog): involved in, IMP (occurs in excretory canal; has input cdc-42) PMID:25743393
- mrck-1 (Serine/threonine-protein kinase mrck-1;non-specific serine/threonine protein kinase): involved in, IMP (occurs in excretory canal; has input cdc-42) PMID:25743393
